Set: cell migration involved in heart development (GO:0060973)
Species: Danio rerio
Database: FishEnrichr library GO Biological Process GeneRIF Predicted zscore
Set type: genes predicted for the term from their co-expression with genes already linked to it

Genes (99):
pip5k1aa, ttk, pak4, urb2, nsmaf, micall2a, wnt8a, arf1, nucleolin, dtl, slc25a25a, hcfc1a, mylipa, cyp11a1.1, akap12b, ctsba, asz1, cad, micall2b, ca15b, fbl, kif11, dnmt1, ubr3, sox11b,
plxnb2a.1, ccnb2, ror2, ncapd2, tmprss4a, sass6, rarab, cemip2, vangl2, pard6gb, racgap1, unga, aurka, anln, cdc25b, esco2, uhrf1, fgfr1a, fermt2, ruvbl2, utp25, ctnna1, ccne1, dvl2, chd8,
lnx2b, nusap1, prmt6, ahctf1, ryk, epcam, lmo7b, slc16a3b, prpf8, cdt1, aspm, ncaph, cdk2, gdf3, ctcf, bmb, llgl1, ssrp1a, mkks, ddx39ab, gspt1l, plk1, irag2, tnpo2a, smarca4a,
sox19b, ippk, elavl1a, rac1a, brca2, cdh1, mid1ip1l, top2a, cnp, ezh2, aurkb, rbpja, ccnb1, cnot8, snai1a, bmp15, snu13b, buc, caprin2, selenoh, ajuba, hells, sulf1, sall4
